# tdcA iModulon

Organism: Salmonella enterica Typhimurium LT2
Source: iModulonDB, dataset core
Method: independent component analysis of an RNA expression compendium
Expression variance explained: 0.54%

Member genes:
- tdcG (STM3240): L-serine deaminase [Amino acid transport and metabolism]
- tdcE (STM3241): pyruvate formate-lyase 4 [Energy production and conversion]
- tdcD (STM3242): propionate kinase [Nucleotide transport and metabolism]
- tdcC (STM3243): HAAAP family L-threonine/ L-serine permease [Amino acid transport and metabolism]
- tdcB (STM3244): threonine dehydratase [Amino acid transport and metabolism]
- tdcA (STM3245): transcriptional activator of tdc operon [Transcription]

Regulator: tdcA
Category: Uncharacterized
Overlap with the known regulon: precision 100%, recall 100%
